Organism: Sus scrofa
Source: Gene Ontology annotations
Aspect: biological process
Evidence codes: IBA biological aspect of ancestor; IEA electronic annotation

Genes annotated directly (6):
- CLIC2 (chloride intracellular channel 2): involved in, IEA
- CASQ2 (calsequestrin 2): involved in, IBA; IEA
- ANK2 (ankyrin 2): involved in, IEA
- FKBP1B (FKBP prolyl isomerase 1B): involved in, IBA; IEA
- FKBP1A (FKBP prolyl isomerase 1A): involved in, IBA
- RYR2 (ryanodine receptor 2): involved in, IEA

GO term: regulation of cardiac muscle contraction by regulation of the release of sequestered calcium ion
Any process that modulates the frequency, rate or extent of cardiac muscle contraction via the regulation of the release of sequestered calcium ion by sarcoplasmic reticulum into cytosol. The sarcoplasmic reticulum is the endoplasmic reticulum of striated muscle, specialised for the sequestration of calcium ions that are released upon receipt of a signal relayed by the T tubules from the neuromuscular junction.
Identifier: GO:0010881
Parent terms: is a regulation of release of sequestered calcium ion into cytosol by sarcoplasmic reticulum; is a regulation of cardiac muscle contraction by calcium ion signaling
